microRNA set: CAUCUUU
Species: Mus musculus
Database: miEAA, miRBase Seed family mature

microRNAs (1):
mmu-miR-6967-3p
